Organism: Homo sapiens
Source: Harmonizome dataset DisGeNET Gene-Disease Associations
Set type: disease
Association: gene-disease associations curated from genetic association studies
Measurement: genetic association by data aggregation from genome-wide association and other genetic association studies

Genes (62):
RREB1, WWOX, CTNNB1, COMT, CHEK2, EZH2, UBIAD1, NME1, CCND1, AGT, COPS8, NPEPPS, OGG1, LOX, DLK1, DIO3, ACSS2, DNMT1, SLC7A5, BAX, PSG2, DEFB1, XPC, PSAT1, PCDH17,
FHIT, BRCA2, PRSS55, MLH1, DECR1, ACCS, RAPGEF5, SLC5A5, ATR, CEACAM5, TP53, CRISP2, CXCL12, NQO1, TCF21, PLA2G15, SLC3A2, THBS1, DPYD, CEACAM3, SPZ1, MSH2, REN, SLC39A11, CEACAM7,
KLK3, SULT1A1, ERBB2, FGFR3, FANCA, NLRP2, SOX9, PLAG1, NBN, VEGFA, ACE, PROS1

Gene set: Cancer Of Urinary Tract
Link: https://www.disgenet.org/browser/0/1/0/C0751571
